MP:0010406 common atrium
Mus musculus, Enrichr library MGI Mammalian Phenotype 2017

Set type: genes associated with a phenotype

Genes (13):
Foxh1 Pcsk6 Nodal Dnah5 Tbx5 Plxnd1 Osr1 Ift88 Ift74 Cited2 Ltbp1 Cfc1 Dync2h1
